Organism: Saccharomyces cerevisiae S288C
Source: Gene Ontology annotations
Aspect: biological process
Evidence codes: IBA biological aspect of ancestor; IDA direct assay; IEA electronic annotation; IGI genetic interaction; IMP mutant phenotype; IPI physical interaction

Genes annotated directly (25):
- CFT2 (cleavage polyadenylation factor subunit CFT2): involved in, IDA PMID:11344258
- AEP3 (Aep3p): involved in, IBA
- SNM1 (Snm1p): involved in, IMP PMID:22977255
- NAM2 (leucine--tRNA ligase NAM2): involved in, IDA PMID:19622748
- BI4 (intron-encoded RNA maturase bI4): involved in, IDA PMID:19622748
- RPM2 (ribonuclease P): involved in, IGI with PAB1 PMID:17267405; IGI with DHH1 PMID:17267405; IPI with DCP2 PMID:17267405
- NME1 (ncRNA): involved in, IMP PMID:22977255
- BI3: involved in, IDA PMID:11773622
- DIS3 (exosome catalytic subunit DIS3): involved in, IMP PMID:27385342
- PFS2 (cleavage polyadenylation factor subunit PFS2): involved in, IMP PMID:10619842; IDA PMID:11344258
- QRI5 (mitochondrial 37S ribosomal protein mS38 QRI5): involved in, IMP PMID:16339141
- MTF2 (Mtf2p): involved in, IMP PMID:8413192
- RNA15 (Rna15p): involved in, IDA PMID:11344258
- YSH1 (cleavage polyadenylation factor subunit YSH1): involved in, IMP PMID:18971324
- YTH1 (cleavage polyadenylation factor RNA-binding subunit YTH1): involved in, IMP PMID:10899131; IDA PMID:11344258
- PTI1 (cleavage polyadenylation factor subunit PTI1): involved in, IMP PMID:12504017
- RRP43 (exosome non-catalytic core subunit RRP43): involved in, IMP PMID:27385342
- CSL4 (exosome non-catalytic core subunit CSL4): involved in, IMP PMID:27385342
- RNA14 (cleavage polyadenylation factor subunit RNA14): involved in, IDA PMID:11344258
- MTR4 (ATP-dependent RNA helicase MTR4): involved in, IMP PMID:27385342
- HRP1 (Hrp1p): involved in, IDA PMID:11344258
- FIP1 (cleavage polyadenylation factor subunit FIP1): involved in, IDA PMID:11344258
- AI1 (intron-encoded reverse transcriptase aI1): involved in, IDA PMID:11687644; IEA
- MRS1 (Mrs1p): involved in, IDA PMID:11773622
- CBT1 (Cbt1p): involved in, IMP PMID:16118200; IDA PMID:9339340; IMP PMID:9339340

Genes annotated directly: involved in, IEA (9):
MPE1 AI2 IRE1 LSM2 SSU72 MFT1 THO2 SAD1 DBR1

Complexes and other annotated entities (2):
- bI4 intron splicing factor complex: involved in, IDA PMID:19622748
- bI3 intron splicing factor complex: involved in, IDA PMID:11773622

Further genes annotated to more specific terms (153):
NAM8, SNU71, CDC73, PRP4, MSL1, FKH1, MNE1, LSR1, CTK3, FAL1, SPP2, SNP1, PRP38, NPL3, NTR2, SEN1, LSM4, CWC24, RAT1, SMX3, NRD1, CTR9, PRP16, YJU2, PRP11,
PRP42, PRP24, SMD1, SME1, RTT103, CBP2, LOT5, HSH49, AAR2, BUD13, SQS1, PRP21, SLU7, CWC21, RSE1, HPR1, RDS3, PRP19, PRP46, LSM5, SNT309, LIN1, CWC25, CTK2, PCF11,
SMB1, NTC20, SYF1, PRP43, BRR2, CWC23, CET1, MSL5, PET54, SNR7-L, LEA1, RIM4, CWC2, SWT21, STO1, PRP9, CTL1, REF2, DED1, YSF3, CDC40, MRN1, HSH155, SNU56, SYF2,
HUB1, NAB2, SMX2, KIN28, PAB1, CWC27, SNU23, YJR084W, CWC22, SWD2, URN1, CWC15, SPT4, SPP382, CDC28, CEG1, SNU13, MUD2, PRP28, PRP3, RMD9, PRP39, LSM6, DIB1, CEF1,
USA1, LSM7, SNU114, SNR14, PRP18, CTK1, CUS2, MSS18, PRP45, MAK31, PRP40, PRP5, SAC3, SNR19, SKY1, EXO84, ISY1, DRN1, ECM2, LSM8, LUC7, PRP2, SNU66, NAB3, CLF1,
CUS1, THP3, PAF1, CBC2, THP1, SPT5, SNR7-S, YHC1, BRR1, SMD2, PAP1, PRP6, SUB2, PML1, PRP8, RTF1, PRP31, SNR6, CLP1, DBP2, LSM3, SMD3, MUD1, ABD1, BUD31,
SPP381, PRP22, IST3

GO term: mRNA processing
Any process involved in the conversion of a primary mRNA transcript into one or more mature mRNA(s) prior to translation into polypeptide.
Identifier: GO:0006397
Parent terms: is a RNA processing; is a mRNA metabolic process
Child terms with annotated genes: mRNA splicing, via spliceosome (123); 7-methylguanosine mRNA capping (7); mRNA 3'-end processing (31); mitochondrial mRNA processing (7)
